aging (GO:0007568)
Mus musculus, miEAA, GO Annotations indirect mature

microRNAs (104):
mmu-miR-466p-5p, mmu-miR-741-3p, mmu-miR-292a-5p, mmu-miR-3089-5p, mmu-miR-669d-5p, mmu-miR-344e-3p, mmu-miR-195a-5p, mmu-miR-17-5p, mmu-miR-19b-3p, mmu-miR-297c-5p, mmu-miR-466i-5p, mmu-miR-7b-5p, mmu-miR-466j, mmu-miR-466n-3p, mmu-miR-181a-5p, mmu-miR-669m-3p, mmu-miR-155-5p, mmu-miR-30e-5p, mmu-miR-667-3p, mmu-miR-1927, mmu-miR-3470a, mmu-miR-466i-3p, mmu-miR-3971, mmu-miR-1933-3p, mmu-miR-466o-3p,
mmu-miR-466m-3p, mmu-miR-665-3p, mmu-miR-466m-5p, mmu-miR-668-3p, mmu-miR-1839-5p, mmu-miR-677-5p, mmu-miR-466a-3p, mmu-miR-669f-3p, mmu-miR-297b-3p, mmu-miR-34a-3p, mmu-miR-196a-5p, mmu-miR-136-5p, mmu-miR-329-3p, mmu-miR-362-3p, mmu-miR-134-5p, mmu-miR-7a-5p, mmu-miR-15a-5p, mmu-miR-669m-5p, mmu-miR-301b-3p, mmu-miR-466k, mmu-miR-425-5p, mmu-miR-210-3p, mmu-miR-340-5p, mmu-miR-466d-3p, mmu-miR-466d-5p,
mmu-miR-466l-5p, mmu-miR-320-3p, mmu-miR-362-5p, mmu-miR-204-5p, mmu-miR-466a-5p, mmu-miR-29b-1-5p, mmu-miR-3065-5p, mmu-miR-495-3p, mmu-miR-297a-5p, mmu-miR-410-3p, mmu-miR-378a-3p, mmu-miR-3572-3p, mmu-miR-709, mmu-miR-466e-5p, mmu-miR-24-3p, mmu-miR-696, mmu-miR-26a-5p, mmu-miR-9-5p, mmu-miR-466n-5p, mmu-miR-501-3p, mmu-miR-331-5p, mmu-miR-377-3p, mmu-miR-132-3p, mmu-miR-182-5p, mmu-miR-324-3p,
mmu-miR-214-3p, mmu-miR-223-3p, mmu-miR-5119, mmu-miR-467f, mmu-miR-3082-5p, mmu-miR-101a-3p, mmu-miR-1930-5p, mmu-miR-199a-3p, mmu-miR-212-3p, mmu-miR-804, mmu-miR-196b-5p, mmu-miR-31-5p, mmu-miR-1195, mmu-miR-1192, mmu-miR-467g, mmu-miR-466f-3p, mmu-miR-290a-5p, mmu-miR-21a-5p, mmu-miR-342-5p, mmu-miR-500-3p, mmu-miR-344d-3p, mmu-miR-297b-5p, mmu-miR-149-5p, mmu-miR-150-5p, mmu-miR-466h-5p,
mmu-miR-466e-3p, mmu-miR-706, mmu-miR-1187, mmu-let-7b-5p
